Vespa magnifica: curated Gene Ontology annotations
Source: UniProt-GOA
Evidence codes: EXP inferred from experiment; IDA direct assay; ISS sequence or structural similarity

IgE binding (molecular function, GO:0019863)
- P86875 (Hyaluronidase Vesp ma 2): enables, IDA PMID:22384100

hyalurononglucosaminidase activity (molecular function, GO:0004415)
- P86875: enables, ISS

venom-mediated disruption of extracellular matrix in another organism (biological process, GO:0044523)
- P86875: involved in, ISS

extracellular region (cellular component, GO:0005576)
- P0C1M1 (Vespid chemotactic peptide 5e): located in, EXP PMID:16330062
- P0C1M2 (Vespid chemotactic peptide 5f): located in, EXP PMID:16330062
- P0C1M5 (Mastoparan-like peptide 12b): located in, EXP PMID:17046111; located in, EXP PMID:16330062
- P0C5G7 (Mastoparan-like peptide 12d): located in, EXP PMID:17046111
- P86875: located in, IDA PMID:22384100; located in, ISS
- P0CH47 (Probable phospholipase A1 magnifin): located in, EXP PMID:18023835
- P0C1M4 (Mastoparan-like peptide 12a): located in, EXP PMID:17046111; located in, EXP PMID:16330062
- P0DL40 (Vespin): located in, EXP PMID:21544181
- A0SPI0 (Mastoparan-like peptide 12c): located in, EXP PMID:17046111
- A0SPI1 (Vespid chemotactic peptide 5h): located in, EXP PMID:17573088
- P0C1M3 (Vespid chemotactic peptide 5g): located in, EXP PMID:16330062
